Cerebrovascular Disorders
Homo sapiens, Harmonizome dataset HuGE Navigator Gene-Phenotype Associations

Set type: phenotype
Association: gene-phenotype associations by automated GWAS curation
Measurement: genetic association by text-mining

Genes (92):
- COL4A1 (collagen type IV alpha 1 chain)
- SELP (selectin P)
- OLR1 (oxidized low density lipoprotein receptor 1)
- AGTR1 (angiotensin II receptor type 1)
- TTR (transthyretin)
- TERF1 (telomeric repeat binding factor 1)
- TNF (tumor necrosis factor)
- TNKS2 (tankyrase 2)
- AGT (angiotensinogen)
- SPP1 (secreted phosphoprotein 1)
- DHFR (dihydrofolate reductase)
- TERT (telomerase reverse transcriptase)
- FGB (fibrinogen beta chain)
- CYP2C19 (cytochrome P450 family 2 subfamily C member 19)
- FGA (fibrinogen alpha chain)
- RFC1 (replication factor C subunit 1)
- PTPN1 (protein tyrosine phosphatase non-receptor type 1)
- IL1R1 (interleukin 1 receptor type 1)
- IL10 (interleukin 10)
- NPPA (natriuretic peptide A)
- GSTM1 (glutathione S-transferase mu 1)
- CCR5 (C-C motif chemokine receptor 5)
- TNKS (tankyrase)
- UCP2 (uncoupling protein 2)
- ABCA1 (ATP binding cassette subfamily A member 1)
- NINJ2 (ninjurin 2)
- LTC4S (leukotriene C4 synthase)
- F7 (coagulation factor VII)
- LMNA (lamin A/C)
- F8 (coagulation factor VIII)
- APOA4 (apolipoprotein A4)
- CYBA (cytochrome b-245 alpha chain)
- LDLR (low density lipoprotein receptor)
- GCH1 (GTP cyclohydrolase 1)
- ALOX5AP (arachidonate 5-lipoxygenase activating protein)
- THBD (thrombomodulin)
- GP1BA (glycoprotein Ib platelet subunit alpha)
- F2 (coagulation factor II, thrombin)
- PDE4D (phosphodiesterase 4D)
- NOTCH3 (notch receptor 3)
- PON1 (paraoxonase 1)
- VKORC1 (vitamin K epoxide reductase complex subunit 1)
- PTGS2 (prostaglandin-endoperoxide synthase 2)
- APOA1 (apolipoprotein A1)
- NR1H3 (nuclear receptor subfamily 1 group H member 3)
- GSTT1 (glutathione S-transferase theta 1)
- CBS (cystathionine beta-synthase)
- ACE (angiotensin I converting enzyme)
- CRP (C-reactive protein)
- ITGA2 (integrin subunit alpha 2)
- SELL (selectin L)
- POT1 (protection of telomeres 1)
- HBB (hemoglobin subunit beta)
- TCN2 (transcobalamin 2)
- RETN (resistin)
- FABP2 (fatty acid binding protein 2)
- ITGB3 (integrin subunit beta 3)
- C4B (complement C4B (Chido/Rodgers blood group))
- ITGA2B (integrin subunit alpha 2b)
- ICAM1 (intercellular adhesion molecule 1)
- CX3CR1 (C-X3-C motif chemokine receptor 1)
- CYP11B2 (cytochrome P450 family 11 subfamily B member 2)
- ATP10D (ATPase phospholipid transporting 10D (putative))
- VCAM1 (vascular cell adhesion molecule 1)
- MTHFR (methylenetetrahydrofolate reductase)
- MS4A2 (membrane spanning 4-domains A2)
- TERF2IP (TERF2 interacting protein)
- SELE (selectin E)
- SORL1 (sortilin related receptor 1)
- APOE (apolipoprotein E)
- F5 (coagulation factor V)
- TRIM65 (tripartite motif containing 65)
- MMP9 (matrix metallopeptidase 9)
- MT-ND2 (mitochondrially encoded NADH dehydrogenase 2)
- APOB (apolipoprotein B)
- ABCC6 (ATP binding cassette subfamily C member 6)
- APP (amyloid beta precursor protein)
- F13A1 (coagulation factor XIII A chain)
- GNB3 (G protein subunit beta 3)
- TERC (telomerase RNA component)
- LTA (lymphotoxin alpha)
- MTRR (5-methyltetrahydrofolate-homocysteine methyltransferase reductase)
- ADD1 (adducin 1)
- TEP1 (telomerase associated protein 1)
- ACD (ACD shelterin complex subunit and telomerase recruitment factor)
- LEPR (leptin receptor)
- PROCR (protein C receptor)
- TERF2 (telomeric repeat binding factor 2)
- MTR (5-methyltetrahydrofolate-homocysteine methyltransferase)
- IL1B (interleukin 1 beta)
- CD14 (CD14 molecule)
- SERPINE1 (serpin family E member 1)
